Organism: Rattus norvegicus
Source: Gene Ontology annotations
Aspect: biological process
Evidence codes: IDA direct assay

Genes annotated directly (1):
- Adrb1 (adrenoceptor beta 1): involved in, IDA PMID:19133992

GO term: positive regulation of the force of heart contraction by norepinephrine
The process in which the secretion of norepinephrine into the bloodstream or released from nerve endings modulates the force of heart musclecontraction.
Identifier: GO:0003061
Synonyms: increased force of heart contraction by norepinephrine; noradrenaline cardiac inotropy; noradrenaline regulation of the strength of heart muscle contraction; norepinephrine cardiac inotropy
Parent terms: is a positive regulation of the force of heart contraction by chemical signal; part of positive regulation of the force of heart contraction by epinephrine-norepinephrine
